# protein localization to membrane raft

Organism: Saccharomyces cerevisiae S288C
Source: Gene Ontology annotations
Aspect: biological process
Evidence codes: IMP mutant phenotype

A process in which a protein is transported to, or maintained in, a location within a membrane raft.

Genes annotated directly (1):
- VAC8 (protein anchor VAC8): involved in, IMP (has input NVJ1) PMID:10888680

Further genes annotated to more specific terms (2):
AST1, MAY24

Identifier: GO:1903044
Synonyms: protein localisation in membrane raft; protein localisation to membrane raft; protein localization in membrane raft
Parent terms: is a protein localization to membrane
Child terms with annotated genes: protein transport into membrane raft (1); protein localization to plasma membrane raft (1)
